mitotic DNA replication
Candida albicans SC5314, Gene Ontology annotations

Any nuclear DNA replication that is involved in a mitotic cell cycle.

Identifier: GO:1902969
Synonyms: DNA replication involved in S phase involved in mitotic cell cycle; DNA replication involved in S-phase involved in mitotic cell cycle; mitotic cell cycle DNA replication; mitotic nuclear cell cycle DNA replication
Parent terms: is a nuclear DNA replication; is a mitotic cell cycle process
Child terms with annotated genes: mitotic DNA replication initiation (13); mitotic DNA replication preinitiation complex assembly (2); mitotic DNA replication termination (1); DNA strand elongation involved in mitotic DNA replication (5); Okazaki fragment processing involved in mitotic DNA replication (3); removal of RNA primer involved in mitotic DNA replication (1); mitotic DNA replication maintenance of fidelity (10)
Aspect: biological process
Evidence codes: IBA biological aspect of ancestor; IEA electronic annotation

Genes annotated directly (1):
- MCM6 (MCM DNA helicase complex subunit): acts upstream of or within, IEA | involved in, IBA

Genes annotated directly: acts upstream of or within, IEA (4):
CAALFM_C304740CA, ORC1, PSF2, RFA1

Further genes annotated to more specific terms (31):
CAALFM_C105800CA, CAALFM_C106630WA, CAALFM_C107490CA, CAALFM_C205220CA, CAALFM_C300830CA, CAALFM_C305010CA, CAALFM_C400460CA, CAALFM_C505350WA, CAALFM_CR03340CA, CAC2, CDC45, CDC54, CDC7, DNA2, DPB2, MCM2, MCM3, ORC5, PIF1, POL1, POL2, POL3, POL30, PRI2, PSF1,
PSF3, RAD50, RAD51, RAD52, RPN10, SMT3
